GO term: intracellular polyamine homeostasis
Species: Mus musculus
Database: Gene Ontology annotations
Description: A homeostatic process involved in the maintenance of a steady state level of polyamine within a cell.
Identifier: GO:0010509
Parent terms: is a intracellular chemical homeostasis
Aspect: biological process
Evidence codes: IEA electronic annotation; ISO sequence orthology

Genes annotated directly (1):
- Paox (polyamine oxidase (exo-N4-amino)): involved in, ISO; IEA
